Organism: Drosophila melanogaster
Source: FlyBase gene groups

Members (4):
AttA, AttB, AttC, AttD

Gene group: Attacins (ATT)
Identifier: FBgg0001099
Parent terms: subgroup of Antimicrobial peptides (AMP)
